Organism: Macaca mulatta
Source: Gene Ontology annotations
Aspect: molecular function
Evidence codes: IEA electronic annotation

Genes annotated directly (2):
- MTARC1 (mitochondrial amidoxime reducing component 1): enables, IEA
- NQO2 (N-ribosyldihydronicotinamide:quinone dehydrogenase 2): enables, IEA

Further genes annotated to more specific terms (10):
ALDH1B1, CYB5B, CYB5R3, GMPR, GMPR2, GPHN, MB, NGB, SUOX, UOX

GO term: oxidoreductase activity, acting on other nitrogenous compounds as donors
Catalysis of an oxidation-reduction (redox) reaction in which a nitrogenous group, excluding NH and NH2 groups, acts as a hydrogen or electron donor and reduces a hydrogen or electron acceptor.
Identifier: GO:0016661
Parent terms: is a oxidoreductase activity
Child terms with annotated genes: nitrate reductase activity (2); oxidoreductase activity, acting on other nitrogenous compounds as donors, cytochrome as acceptor (2); oxidoreductase activity, acting on other nitrogenous compounds as donors, oxygen as acceptor (1); oxidoreductase activity, acting on other nitrogenous compounds as donors, with NAD or NADP as acceptor (3); nitrite reductase activity (6)
